mmu-miR-698
Mus musculus, Enrichr library TargetScan microRNA 2017

Set type: predicted targets of a microRNA
Resource: http://www.targetscan.org/

Genes (1351):
Aamdc, Abcb8, Dcc, Abcc9, Abcd1, Abhd13, Abhd5, Abl2, Ablim3, Acacb, Acadm, Ccr9, Aco1, Acss1, Actbl2, Actl10, Actn1, Actn4, Actr6, Acvr1c, Acvr2a, Adam19, Adam9, Adamts17, Adamts2,
Adamts5, Adamts1, Adarb1, Adarb2, Adgrf5, Adgrl1, Adnp2, Adprhl1, Adtrp, Afdn, Aff2, Aff4, Ago1, Agpat5, Agrp, Agt, Akap6, Aldh16a1, Aldh5a1, Aldob, Alg10, Alg2, Alkbh7, Ammecr1, Ammecr1l, Anapc13,
Anapc7, Angel1, Angpt2, Ankfy1, Ankle2, Ankmy2, Ankrd13c, Anks1b, Ano3, Ano5, Aoc3, Apba1, Apbb2, Aplp2, Apmap, Appbp2, Aqp6, Arhgap18, Arhgap26, Arhgap31, Arhgap5, Arhgef10l, Arhgef15, Arhgef7, Arih1,
Arl11, ARL17A, Arl2, Arl4a, Arl4c, Arl4d, Arl6ip1, Arrdc3, Asb1, Asph, Atg10, Atp13a3, Atp2b4, Atp2c1, Atp6v0d1, Atp6v1c2, Atp6v1h, Auts2, Avpr2, AW554918, B3gat1, B3gnt5, Bach2, Bbx, Bckdhb,
Bcl11b, Bcl2, Bcl6b, Bclaf1, Bcr, Bdkrb2, Bhlhb9, Bhlhe40, Bicral, Bmf, Bmpr1b, Bmpr2, Bnc2, Bola1, Brd3, Bst1, Btaf1, Btg3, Btrc, Bzw1, C11ORF87, C12ORF75, C14ORF28, C14ORF37, C16ORF86,
C18ORF25, C18ORF54, C1ORF21, C1ql2, C22ORF46, C2cd4a, C2ORF69, C2ORF71, C3ORF58, C4ORF19, C5ORF30, C5ORF63, C6ORF136, C7, C9ORF170, C9ORF47, C9orf72, Ca13, Cables1, Cachd1, Cacna1c, Cacna1g, Cacna2d2, Cadm2, Cadps2,
Calb2, Calcrl, Cald1, Caln1, Camta1, CAPN14, Capza2, Cask, Casr, Cat, Cav1, Cavin2, Cbx1, Cbx5, Ccbe1, Ccdc122, Ccdc14, Ccdc178, Ccdc198, Ccdc25, Ccdc50, Ccdc57, Ccdc63, Ccdc71l, Ccdc88a,
Ccdc93, Ccin, Ccna2, Ccng1, Ccng2, Ccno, Ccp110, Ccsap, Cd300lg, Cd53, Cd96, Cdc14a, Cdc14b, Cdc27, Cdc50b, Cdc6, Cdcp2, Cdh13, Cdhr1, Cdk12, Cdk18, Cdk4, Cdk6, Cdkl2, Cdon,
Cdrt4, Cds2, Cdx2, Cebpg, Celf1, Celf2, Cenpf, Cep120, Cep128, Cep57, Cep63, Cep97, Cers6, Cert1, Cgn, Chic1, Chl1, CHRFAM7A, Chrna7, Cish, Clcn5, Cldn12, Cldn20, Clec3a, Clic4,
Clip1, Clip3, Clmn, Clock, Clstn2, Clta, Cltc, Clvs1, Clxn, Clybl, Cmc4, Cmpk2, Cmtm4, Cnga2, Cnnm3, Cnr1, Cnrip1, Cnst, Cntn5, Col19a1, Col26a1, Col6a3, Col9a2, Corin, Coro2a,
Cpe, Cpne2, Cpne8, Creb1, Creb3l2, Crebl2, Creg2, Crem, Crispld1, Crls1, Cry1, Cry2, Cryz, Cst7, CT45A5, Ctcfl, Ctdspl2, Ctf1, Cux1, Cxadr, CXORF56, Cyb561d1, Cyfip1, Ahrr, Cyrib,
Cys1, Cyth1, D630045J12Rik, Dbf4, Dcaf10, Dcakd, Dcdc2a, Dclk1, Dcn, Dcps, Dcun1d5, Ddhd1, Ddx23, Ddx52, Ddx6, Def6, Dennd2c, Dennd2d, Dgkd, Dgki, Diaph1, Diaph2, Dimt1, Dio2, Dkc1,
Dlg2, Dlgap2, Dlgap4, Dmac2l, Dnajb4, Dnajc19, Dnajc3, Dnal1, Dnm1, Dnmt3a, Dntt, Dock11, Dok6, Dot1l, Dpep3, Dram1, Dsg3, Dtna, Dtwd2, Dusp16, Dusp19, Dusp3, Dynll2, Dynlt3, Eaf2,
Ebf1, Eda, Eeig2, Efnb2, Egln3, Ehf, Ehhadh, Eif4a2, Eif4ebp2, Elavl1, Elfn2, Elk4, Ell3, Elmod2, Elovl6, Emc3, Emp2, Emsy, Enah, Entpd1, Entpd3, Entrep1, Hlf, Epb41l1, Epb41l4b,
Epg5, Epha3, Epha5, Epha8, Epn2, Erc1, Ercc6l2, Erich3, Erlec1, Erp44, Espnl, Esrp2, Esyt1, Etf1, Exosc2, Extl2, Eya4, Ezh1, F2r, F5, Fads1, Faim2, Fam120c, Fam124b, Fam149a,
Fam168b, Fam177a, Fam185a, Fam43a, Fam81a, Fat3, Fbxl18, Fbxl20, Fbxl3, Fbxo11, Fbxo25, Fbxo27, Fbxo28, Fbxo8, Fcgr2b, Fgf12, Fgf7, Fgfbp3, Fgl2, Fibp, Fign, Fignl2, Flvcr2, Fmn1, Fmo1,
Fnbp1l, Fndc3b, Foxg1, Foxj3, Foxl2, Foxn2, Foxn3, Foxp1, Frem2, Frmpd4, Frs2, Fstl1, Fut9, Fxr1, Fxr2, Fxyd3, Fyb1, Fzd3, Fzd5, G3bp2, Gabra1, Gabra4, Gabrb2, Gabrg2, Gadl1,
Galnt6, Galr1, Gapdhs, Gask1b, Gata4, Gata6, Gatad2a, Gatad2b, Gch1, Gclc, Gcnt4, Gcsh, Gdap2, Gfm1, Ggact, Gldn, Gli3, Gm21992, Gmfb, Gnb1, Gng12, Gng2, Gnrhr, Golga7, Gpatch3,
Gpbp1, Gpbp1l1, Gpc4, Gpc6, Gpd1l, Gpd2, Gpihbp1, Gpm6a, Gpr12, Gpr155, Gpr173, Gpr3, Gpr62, Gpr88, Gprc5b, Grik2, Grin2a, Grm1, Grm6, Gsdma, Gspt1, Gstm2, Gtpbp10, Ngb, Gxylt1,
Gypa, Has3, Hdgf, Hdx, Heatr3, Heca, Helz, Hhat, Hic2, Hipk2, HLA-B, HLA-C, Hltf, Hnf4g, Hnrnpa3, Hnrnpdl, Hnrnpu, Hook3, Hoxc10, Hoxc8, Hoxd8, Hoxd9, Hs6st1, Hs6st2, Hspa12a,
Htr1f, Htr7, Hunk, Hycc2, Dap, Ifi44l, Igf1r, Igf2bp2, Igfbp5, Igsf1, Igsf11, Igsf3, Ikbip, Ikbkb, Ikzf2, Il1b, Il1rap, Il1rapl2, Il1rn, Inhbe, Inka2, Insig2, Insm2, Insr, Ints2,
Ints6l, Ipp, Iqcc, Ireb2, Irf2bp2, Irf5, Irs2, Irx2, ISOC2, Itga2, Itgam, Itgav, Itgb8, Itpripl2, Itsn2, Jade1, Kansl1l, Katnal1, Kbtbd11, Kbtbd13, Kcnc1, Kcnc2, Kcnd2, Kcnip2, Kcnk10,
Kcnma1, Kcnn2, Kcnq3, Kcnt2, Kcnv1, Kctd15, Kctd21, Kdm1a, Kdm4b, Kdm5a, Kdm6b, Kdsr, KIAA0368, KIAA1211, KIAA1324, KIAA1324L, Kif1c, Kif9, Sco1, Kit, Kitl, Kl, Klf12, Klhdc10, Klhl12, Klhl14,
Klhl15, Klhl2, Klhl23, Klhl28, Klhl3, Klhl32, Klk15, Kmt2d, Kmt5b, Kremen1, Krt83, KRTAP12-2, Lamtor3, Lancl2, Lca5, Lclat1, Lemd3, Lhfpl6, Lhx3, Limd1, Lonrf2, Lpar4, Lpcat2, Lpgat1, Lpp,
Lrat, Lratd2, Lrp1b, Lrpprc, Lrrc19, Lrrc43, Lrrc55, Lrrc57, Lrrk1, Lrrn4cl, Lrrtm4, Lsm12, Lta, Lurap1l, Luzp1, Lynx1, Lyve1, Lztfl1, Mab21l3, Macf1, Maf, Magea4, Magea5, Mall, Map2k7,
Map3k2, Map7, Map9, Mapk14, Mapkap1, Mapkapk2, Mapkapk3, Mapre2, Marchf1, Marcks, Masp1, Mast4, Matn2, Mbd1, Mbd6, Mblac2, Mbnl3, Mcf2l, Mchr1, Mcmdc2, Mcph1, Mcts1, Mea1, Meak7, Med13,
Med8, Mef2a, Megf10, Meis2, Meox2, Mertk, Met, Mettl8, Mex3a, Mfap3, Mfap3l, Mgam, Mib1, Mical3, Midn, Miga1, Mindy1, Mindy2, Mis18a, Mkln1, Mllt11, Mlxip, Mmaa, Mmp16, Mob3b,
Mobp, Mocs1, Mocs2, Mpdu1, Mpp2, Mpped2, Mpz, Mro, Mrpl22, Mrpl46, Mms19, Msl1, Mstn, Msx2, Mtdh, Mthfs, Mtmr7, Mtr, MTRNR2L1, Mturn, Muc6, Mxd1, Mxd3, Myo5a, Myocd,
Myot, Mzt1, Naa25, Naa38, Naa40, Naaa, Naaladl2, Nacc1, Nampt, Nap1l3, Napepld, Nat1, Nat10, Nav1, Nav2, Naxd, Nbea, Ncam2, Ncan, Ncaph, Nckap5, Ncoa1, Ncoa5, Ndst3, Ndufs5,
Ndufv3, Necab1, Nefl, Neo1, Neto1, Nfia, Nfyc, Nhlrc2, Nhs, Nipal4, Nkd2, Nlgn2, Notch2, Notch4, Npm3, Npnt, Cnp, Npr3, Nptx1, Npy2r, Nr2c1, Nr2f2, Nrip1, Nrp1, Nrros,
Nrxn1, Nt5c3, Nt5e, Ntm, Ntrk2, Nuak1, Nucks1, Nudt3, Nudt7, Nufip1, Nufip2, Nup98, Nusap1, Oc90, Odam, Onecut2, Id3, Orai1, Ormdl1, Osbpl3, Osbpl6, Otud3, Otud4, Otud6b, P2ry10,
Pabir1, Pacs1, Pakap, Pald1, Pals1, Pank1, Pappa, Paqr3, Pard6g, Parp2, Parp8, Pate4, Patl1, Pawr, Pax3, Pax6, Pbx1, Pcdh10, Pcdh11x, PCDH11Y, Pcdh15, Pcdh18, Pcdh7, Pcgf3, Pcsk1,
Pcsk2, Pdcd6ip, Pde11a, Pde2a, Pde3b, Pde4dip, Pde5a, Pde7b, Pdgfra, Pdk3, Pdp1, Peak1, Pfkfb1, Pfkfb2, Pgap1, Ggt1, Pgm2l1, Phc3, Phf13, Phip, Phldb2, Phlpp2, Phtf2, Pigx, Pik3ap1,
Pik3r2, Pikfyve, Pip5k1a, Pja2, Pkhd1, Pknox1, Pla2g12a, Pla2g4e, Pla2g4f, Pla2g5, Pla2g7, Plaa, PLAC4, Plac8l1, Plcb1, Plekha1, Plekha6, Plekhb2, Plekhh1, Plekhh2, Plg, Plp1, Plpp3, Plxnc1, Pnn,
Pnp, Pof1b, Poglut1, Pola1, Pole2, Pou2f1, Ppara, Ppargc1a, Ppargc1b, Ppcdc, Ppip5k2, Ppm1d, Ppm1f, Ppm1h, Ppp2r2d, Ppp3r1, PQLC2L, Prdm13, Prdm16, Prelp, Prkaa2, Prkab2, Prkacb, Prkar1a, Prkca,
Prkcg, Prkg1, Rax, Prkrip1, Prok2, Proser1, Prpf38b, Prpf39, Prpf4, Prr14l, Prr15l, Prrx1, Prss23, Psip1, Ptar1, Ptbp3, Ptchd4, Ptdss2, Pter, Ptgfr, Ptgis, Ptp4a2, Ptpn7, Ptprc, Ptpre,
Lars1, Ptprj, Ptprt, Ptprz1, Pum1, Qki, R3hdm1, Rab11fip4, Rab11fip5, Rab33a, Rab3b, Rab3gap2, Rab3ip, Rabep1, Rabif, Rad21, Rad51b, Rapgef2, Rapgef5, Raph1, Rasal2, Rasgef1a, Rasgrf1, Rasl10b, Rassf3,
Rassf8, Rbak, Rbbp9, Rbfox2, Rbm11, Rbm18, Rbm33, Rbm4, Rbm41, Rcc2, Rcsd1, Rdh16, Recql5, Reep3, Relch, Reln, Repin1, Reps1, Rflnb, Rftn1, Rfx7, Rfxap, Rgs21, Rgs4, Rhbdd1,
Rhobtb1, Rhobtb3, Ric1, Rimbp2, Rimkla, Riok3, Rmnd5a, Rnf103, Rnf111, Rnf128, Rnf146, Rnf169, Rnf185, Rnf187, Rnf38, Rnf8, Rnft1, Rpe, Rph3a, Rph3al, Rpia, Rpl36al, RPS10-NUDT3, Rps6kb2, Rps6kl1,
Rs1, Rtl5, Rwdd1, Rxfp2, Rybp, Cabp1, S1pr1, Sae1, Samd5, Saxo2, Saxo6, Sbno1, Sbspon, Scai, Scamp4, Sclt1, Scly, Scn4b, Scrn1, Sdcbp, Sdk1, Sdr42e1, Sec16a, Sec22c, Sec61b,
Secisbp2l, Seh1l, Sel1l3, Selenoh, Sell, Sema7a, Senp5, Serbp1, Serpinb13, Serpine1, Sestd1, Sez6l, Sgcb, Sgcd, Sgcz, Sgtb, Sh3d19, Sharpin, Shc1, Shc3, Shc4, Shisa9, Shprh, Shroom4, SIAH1,
Siglec1, Sipa1l2, Sirt3, Six1, Six6, Sla2, Slamf8, Slc10a7, Slc12a6, Slc16a12, Slc16a7, Slc17a5, Slc1a2, Slc20a1, Slc22a3, Slc23a1, Slc24a4, Slc25a1, Slc25a17, Slc25a21, Slc26a10, Slc26a2, Slc26a7, Slc27a5, Slc30a10,
Slc30a5, Slc30a6, Slc30a8, Slc39a10, Slc39a8, Slc4a1, Slc4a4, Slc60a1, Slc6a6, Slc71a2, Slc7a1, Slc9a2, SLCO1B1, Slco4c1, Slit3, Slitrk3, Slitrk4, Slk, Sltm, Slu7, Smad2, Smarcc2, Smarcd1, Smc1a, Smc5,
Smchd1, Smim15, Smim8, Smoc1, Snx1, Snx16, Snx19, Snx30, Socs2, Xdh, Sord, Sorl1, Sox1, Sox2, Sox9, Spag9, Spart, Spata13, Spata6, Specc1, Specc1l, Spmip8, Spmip9, Spock2, Spred2, Spry3,
Spry4, Spsb1, Sptan1, Sptlc2, Sptssb, Spty2d1, Srd5a2, Srgap2, Srp19, Srsf12, Srsf3, Ssc4d, Ssh1, Ssh2, Sstr2, ST20-MTHFS, St3gal6, St7l, St8sia1, St8sia3, St8sia4, St8sia6, Stag2, Stam, Stau1,
Steap2, Steap3, Stk16, Stk24, Stk26, Stk32a, Stk38, Stk38l, Stk4, Strip2, Strn3, Stum, Sub1, Susd6, Sv2a, Syde2, Syn2, Syncrip, Syne4, Synj2bp, Synpo, Synpo2, Syt16, Syt4, Syt9,
Tacc1, Taf6l, Tamalin, Tango6, Tank, Tapbpl, Tars2, Tars3, Tbc1d12, Tbc1d25, Tbc1d5, Tbc1d8b, Tbl1xr1, Tcaf1, Me1, Tcf3, Tcf7, Tead1, Tead2, Telo2, Tent4b, Tent5d, Tesmin, Tet2, Tfap2b,
Tfg, Tfrc, Tgfa, Tgif2, Thap6, Themis, Thra, Thumpd1, Tiam1, Tigit, Timm17a, Timp3, Tiprl, Tirap, Tmed10, Tmem107, Tmem132b, Tmem165, Tmem167, Tmem182, Tmem185b, Tmem207, Tmem214, Tmem236, Tmem41a,
Tmod2, Tmod3, Tmtc1, Tmtc3, Tmx1, Tmx3, Tnfaip3, Tnfrsf19, Tnfsf12, Tnfsf15, Tnfsf4, Tnpo1, Tor1aip1, Tpd52, Tpd52l2, TPD52L3, Tpm4, Traf3, Trappc2, Trdmt1, Trdn, Treml4, Trerf1, Trim2, Trim32,
Trim36, Trim5, Trim66, Triqk, Trmt2a, Trpc5, Trpm3, Tsc1, Tsc22d2, Tsen2, Tsn, Tspan5, Ttc22, Ttc28, Ttn, Tulp4, TVP23C-CDRT4, Txndc16, U2surp, Uba5, Ubd, Ube2d4, Ube2g1, Ube2h, Ube2j1,
Ube2l3, Ube2ql1, Ucn2, Uhmk1, Ulk2, Ulk3, Unc79, Unc80, Uprt, Urb1, Urgcp, Urod, Usf3, Usp18, Usp25, Usp31, Usp37, Usp4, Usp42, Usp46, Usp47, Usp6nl, Usp9y, UTP14C, Uvrag,
Uvssa, Vamp4, Vamp7, Vapa, Vat1l, Vav2, Vcf1, Vdr, Vezf1, Vgll3, Virma, Vps13c, Vps45, Vrk2, Vsir, Vwa1, Wdfy1, Wdfy3, Wdr72, Wiz, Wnt16, Wsb1, Xkr4, Xkr6, Xpot,
Xylt1, Yipf6, Yod1, Ypel5, Ythdf1, Ythdf3, Yy2, Zbed4, Zbtb17, Zbtb4, Zbtb41, Zbtb44, Zbtb47, Zbtb5, Zc3hav1, Zcchc4, Zdhhc15, Zdhhc2, Zdhhc21, Zdhhc3, Zfand6, Zfp354a, Zfp354b, Zfp407, Zfp512,
Zfp532, Zfp553, Zfp629, Zfp661, Zfp704, Zfp711, Zfp74, Zfp746, Zfp768, Zfp90, Zfp91, Zfx, ZFY, Zfyve16, Zhx1, ZNF25, ZNF275, ZNF3, ZNF420, ZNF831, Zswim5, Zxdc, Zzef1
